Organism: Mus musculus
Source: CellMarker 2.0
Tissue: Kidney
Condition: normal

Marker genes (2):
- Kap (kidney androgen regulated protein): experiment (PMID 35110364)
- Napsa (napsin A aspartic peptidase): experiment (PMID 35110364)

Cell type: S3 proximal tubule cell, Kidney
Papers: A Comprehensive Immune Cell Atlas of Cystic Kidney Disease Reveals the Involvement of Adaptive Immune Cells in Injury-Mediated Cyst Progression in Mice. Journal of the American Society of Nephrology : JASN 2022 (PMID 35110364)
